Organism: Homo sapiens
Source: DisGeNET, all sources
Class: Finding

Score 0.1 to 0.3 (16):
ARSA, B2M, EIF4G1, GBA1, GSN, LEP, LEPR, LMNB1, PSAP, SNCA, TTR, DNAJC13, GIGYF2, COQ2, VPS35, LRRK2

Disease: Orthostatic hypotension due to autonomic dysfunction
UMLS: C1868528
